Relations of Homo sapiens SLC25A19 in curated interaction databases, through Pathway Commons

SLC25A19 interacts with ACTRT2 (BioGRID) [PMID 33961781]; ALPI (BioGRID) [PMID 33961781]; APEX1 (BioGRID) [PMID 28986522]; APLNR (BioGRID) [PMID 33961781]; ASIC4 (BioGRID) [PMID 33961781]; ASPH (BioGRID) [PMID 33961781]; ATAD3A (IntAct) [PMID 22453275]; ATF2 (BIND) [PMID 15546613]; B2M (IntAct) [PMID 28169297]; BCAR1 (BioGRID) [PMID 33001583]; BCL6 (BIND) [PMID 15531890, 15577913]; BRD8 (BioGRID) [PMID 31753913]; CCNF (BioGRID) [PMID 36114006]; CFTR (IntAct) [PMID 36012204]; CHST15 (IntAct/BioGRID) [PMID 26496610]; CLEC16A (BioGRID) [PMID 36538041]; CLEC2B (BioGRID) [PMID 33961781]; CLEC2D (BioGRID) [PMID 33961781]; CLEC4E (BioGRID) [PMID 33961781]; CLPP (BioGRID) [PMID 32628020]; CLTB (IntAct/BioGRID) [PMID 26496610]; CLUAP1 (BioGRID) [PMID 29615496]; COX15 (IntAct) [PMID 23260140]; CST9L (BioGRID) [PMID 33961781]; CTNNB1 (BIND) [PMID 15304487].
SLC25A19 interacts with DIABLO (BioGRID) [PMID 35941108]; DUSP6 (BioGRID) [PMID 27432908]; E2F1 (BIND) [PMID 10766737, 11799066, 11799067]; E2F2 (BIND) [PMID 10766737]; E2F3 (BIND) [PMID 10766737]; E2F4 (BIND) [PMID 10766737, 11799066, 11799067, 15525513, 15782160]; ESR1 (BIND) [PMID 15304487]; ETS2 (BIND) [PMID 12637547]; FCGR3B (BioGRID) [PMID 33961781]; FFAR1 (BioGRID) [PMID 33961781]; FMOD (BioGRID) [PMID 33961781]; GEMIN7 (IntAct/BioGRID) [PMID 26496610]; GPR182 (BioGRID) [PMID 33961781]; GPR45 (BioGRID) [PMID 33961781]; HNF4A (BIND) [PMID 14988562]; HUWE1 (IntAct/BioGRID) [PMID 26496610]; ICAM2 (BioGRID) [PMID 33961781]; IMMP2L (IntAct/BioGRID) [PMID 31617661]; ITGAD (BioGRID) [PMID 33961781]; JUN (BIND/IntAct) [PMID 15546613, 25609649]; LRRC25 (BioGRID) [PMID 33961781]; MAIP1 (BioGRID) [PMID 27499296]; MBD2 (BIND) [PMID 14633992]; MFSD11 (BioGRID) [PMID 33961781]; MFSD4A (BioGRID) [PMID 33961781].
SLC25A19 interacts with MGARP (BioGRID) [PMID 33961781]; MOV10 (BioGRID) [PMID 22658674]; MRPL14 (IntAct) [PMID 23260140]; NAAA (BioGRID) [PMID 33961781]; NCOA3 (BIND) [PMID 15788656]; NCOR1 (BIND) [PMID 15531890, 15788656]; NCOR2 (BIND) [PMID 15531890]; NHLRC2 (BioGRID) [PMID 31594818]; NPTN (BioGRID) [PMID 33961781]; NXF1 (BioGRID) [PMID 22658674]; OPALIN (BioGRID) [PMID 33961781]; OTULINL (BioGRID) [PMID 31056421]; P2RX2 (BioGRID) [PMID 33961781]; PCDHB15 (IntAct/BioGRID) [PMID 26496610]; PCDHB3 (BioGRID) [PMID 33961781]; PLEKHA4 (BioGRID) [PMID 31091453]; POLR3E (IntAct/BioGRID) [PMID 26496610]; PRC1 (BioGRID) [PMID 31586073]; PTPN22 (BioGRID) [PMID 27432908]; RAF1 (BioGRID) [PMID 36244648]; RAMP3 (BioGRID) [PMID 33961781]; RBL2 (BIND) [PMID 10766737, 15525513, 15861133]; RETREG2 (IntAct/BioGRID) [PMID 26496610]; SFXN1 (IntAct) [PMID 23260140]; SFXN4 (IntAct) [PMID 23260140].
SLC25A19 interacts with SGCA (BioGRID) [PMID 33961781]; SLC1A1 (BioGRID) [PMID 33961781]; SLC25A11 (IntAct) [PMID 23260140]; SLC25A24 (IntAct) [PMID 23260140]; SLC25A3 (IntAct) [PMID 23260140]; SPACA1 (BioGRID) [PMID 33961781]; SRC (BIND) [PMID 15788656]; STARD3NL (BioGRID) [PMID 33961781]; SYP (BioGRID) [PMID 33961781]; TAF1 (BIND) [PMID 15988478]; TIMM50 (IntAct) [PMID 23260140]; TMEM150A (BioGRID) [PMID 33961781]; TMEM63A (BioGRID) [PMID 33961781]; TMEM65 (IntAct) [PMID 23260140]; TMEM9 (BioGRID) [PMID 33961781]; TNFSF8 (BioGRID) [PMID 33961781]; TRIM23 (BioGRID) [PMID 35844135]; VIPR1 (BioGRID) [PMID 33961781]; VSIG4 (BioGRID) [PMID 33961781]; ZWINT (IntAct/BioGRID) [PMID 26496610].